CID 697851
Homo sapiens, Probes & Drugs

Targets (12):
- HPGD (15-hydroxyprostaglandin dehydrogenase): biochemical pActivity 4.55
- POLB (DNA polymerase beta): biochemical pActivity 4.6
- TDP1 (tyrosyl-DNA phosphodiesterase 1): biochemical pActivity 4.7
- ALDH1A1 (aldehyde dehydrogenase 1 family member A1): biochemical pActivity 4.85
- FBXO3 (F-box protein 3): biochemical pActivity 4.9
- MAPT (microtubule associated protein tau): biochemical pActivity 4.55
- FFP: biochemical pActivity 4.6
- RAB9A (RAB9A, member RAS oncogene family): biochemical pActivity 5.7
- RORC (RAR related orphan receptor C): biochemical pActivity 4.72
- SMN1 (survival of motor neuron 1, telomeric): biochemical pActivity 5.0
- KDM4E (lysine demethylase 4E): biochemical pActivity 4.7
- LMNA (lamin A/C): biochemical pActivity 4.65
